cellular response to glucose stimulus
Caenorhabditis elegans, Gene Ontology annotations

Any process that results in a change in state or activity of a cell (in terms of movement, secretion, enzyme production, gene expression, etc.) as a result of a glucose stimulus.

Identifier: GO:0071333
Parent terms: is a intracellular glucose homeostasis; is a response to glucose; is a cellular response to hexose stimulus
Aspect: biological process
Evidence codes: IBA biological aspect of ancestor

Genes annotated directly (3):
- pck-1 (Phosphoenolpyruvate carboxykinase): involved in, IBA
- pck-2 (Phosphoenolpyruvate carboxykinase): involved in, IBA
- pck-3 (phosphoenolpyruvate carboxykinase (GTP)): involved in, IBA
